Organism: Sus scrofa
Source: Gene Ontology annotations
Aspect: molecular function
Evidence codes: IEA electronic annotation

Genes annotated directly (1):
- CTH: enables, IEA

GO term: selenocystathionine gamma-lyase activity
Catalysis of the reaction:L-selenocystathionine + H2O = L-selenocysteine + 2-oxobutanoate + NH4+.
Identifier: GO:0098606
Parent terms: is a carbon-sulfur lyase activity
